Organism: Homo sapiens
Source: Probes & Drugs

Targets (39):
- LMNA (lamin A/C): biochemical pActivity 5.05
- OPRM1 (opioid receptor mu 1): biochemical pActivity 4.97
- KDM4E (lysine demethylase 4E): biochemical pActivity 4.47
- PGR (progesterone receptor): biochemical pActivity 5.86
- PTGS1 (prostaglandin-endoperoxide synthase 1): biochemical pActivity 5.86
- HRH3 (histamine receptor H3): biochemical pActivity 4.95
- FTL (ferritin light chain): biochemical pActivity 4.8
- HTR1A (5-hydroxytryptamine receptor 1A): biochemical pActivity 5.26
- CHRM2 (cholinergic receptor muscarinic 2): biochemical pActivity 5.52
- KMT2A (lysine methyltransferase 2A): biochemical pActivity 5.45
- HTR6 (5-hydroxytryptamine receptor 6): cellular pActivity 5.71
- CYP1A2 (cytochrome P450 family 1 subfamily A member 2): biochemical pActivity 4.9
- MEN1 (menin 1): biochemical pActivity 5.45
- CHRM1 (cholinergic receptor muscarinic 1): cellular pActivity 5.25
- NPSR1 (neuropeptide S receptor 1): biochemical pActivity 5.0
- HTT (huntingtin): biochemical pActivity 4.45
- CYP2D6 (cytochrome P450 family 2 subfamily D member 6 (gene/pseudogene)): biochemical pActivity 5.3
- ESR1 (estrogen receptor 1): agonist, antagonist, modulator; biochemical pActivity 8.89; drug target
- PDE4A (phosphodiesterase 4A): biochemical pActivity 5.16
- SLC6A4 (solute carrier family 6 member 4): biochemical pActivity 5.32
- DRD3 (dopamine receptor D3): biochemical pActivity 6.45
- SLC6A2 (solute carrier family 6 member 2): biochemical pActivity 5.89
- HSD17B3 (hydroxysteroid 17-beta dehydrogenase 3): biochemical pActivity 4.12
- MAPK1 (mitogen-activated protein kinase 1): biochemical pActivity 4.62
- ESR2 (estrogen receptor 2): agonist, antagonist
- NLRP3 (NLR family pyrin domain containing 3): biochemical pActivity 5.08
- ADRA1A (adrenoceptor alpha 1A): cellular pActivity 4.81
- SLC6A3 (solute carrier family 6 member 3): biochemical pActivity 6.03
- AMPC: biochemical pActivity 4.95
- MAPT (microtubule associated protein tau): biochemical pActivity 4.55
- DRD1 (dopamine receptor D1): biochemical pActivity 5.38
- AR (androgen receptor): biochemical pActivity 6.25
- RORC (RAR related orphan receptor C): biochemical pActivity 4.8
- ADORA3 (adenosine A3 receptor): biochemical pActivity 5.62
- DNAB: biochemical pActivity 5.2
- RAD51 (RAD51 recombinase): biochemical pActivity 4.92
- ADRA2A (adrenoceptor alpha 2A): biochemical pActivity 5.4
- KCNH2 (potassium voltage-gated channel subfamily H member 2): biochemical pActivity 6.1
- TP53 (tumor protein p53): biochemical pActivity 4.6

Compound: clomifene
